Organism: Homo sapiens
Source: Harmonizome dataset HMDB Metabolites of Enzymes
Set type: metabolite
Association: protein-metabolite associations by manual literature curation
Measurement: association by literature curation

Genes (34):
LIPA, MGLL, LIPG, LIPC, CETP, LIPE, APOE, MTTP, CPT1B, PNLIPRP1, CES1, APOA1, APOB, APOA5, PNLIPRP2, PNPLA3, CPT1A, MOGAT3, LIPF, PLB1, PNPLA4, MOGAT1, DGAT2, DGAT1, LPL,
APOC3, APOA4, CPT2, CD36, MOGAT2, PNLIP, SLC27A1, CEL, P4HB

Gene list: TG(15:0/18:2(9Z,12Z)/18:3(6Z,9Z,12Z))
Link: http://www.hmdb.ca/metabolites/HMDB43410
